Disease: Telangiectasia macularis eruptiva perstans
Species: Homo sapiens
Database: Orphanet rare diseases and associated genes
Identifier: ORPHA:90389
Parent terms: is a Maculopapular cutaneous mastocytosis

Associated genes (1):
- KIT (KIT proto-oncogene, receptor tyrosine kinase): disease-causing germline mutation(s)
